REH
Homo sapiens, Harmonizome dataset GDSC Cell Line Gene Expression Profiles

Human B cell precursor leukemia established from the peripheral blood of a 15-year-old North African girl with acute lymphoblastic leukaemia, ALL at first relapse, in 1973. (BRENDA Tissue and Enzyme Source Ontology, BTO_0001163)

Set type: cell line
Association: gene-cell line associations by differential expression of gene across cell lines
Measurement: gene expression by microarray

High expression (454):
GABRA4 SCN4A PCLO CHD1 ERG SP4 KCNN1 MACROH2A1 TRIM38 GABPB1-IT1 S1PR4 HAP1 CUX1 FCHSD2 ARHGEF18 PIK3C3 TCL1B UBE2I RAG1 WASHC4 ZNF672 U2AF1 CIAO3 NEUROG1 CBFA2T3
CHD9 ITIH3 GBA3 TCFL5 ASTE1 RSBN1 ZSCAN12 TOP2B YLPM1 RAG2 SHANK1 RAPGEF6 PTPRE KDM5B ARHGAP17 ZSCAN16 P2RY14 FPGS NRXN2 MCM3AP-AS1 SPTA1 IL7R MATR3 CDK9 GIMAP4
VPS35 MSH6 FOXO1 PSMA6 APOL5 TELO2 RGL1 HDAC5 PIK3R1 MTF2 CTCF ZMYND8 CDT1 DNTT TSPOAP1 TTF1 PPBPP2 MCM5 HNRNPA1 FBXW4P1 FAM135A BMP15 CARHSP1 AHDC1 ZNF107
GPR17 BARD1 BCR POLE ZNF184 LTB4R2 OPHN1 BAHCC1 CDK14 BCL11A GRK2 HLA-DMA TAS2R7 MEF2C CDC14A H4C3 LEMD3 CDC42SE2 SCAF11 CSN2 CYB5R2 CORO7 ADARB2 SSBP2 SPSB3
TCL1A CYLC1 MSR1 MTHFR CIITA VPREB3 IFNA8 UBN1 LGALS9 PDPK1 PRKCB PHKG1 CD79B CD79A DARS1 SH3GLB2 ABHD10 CCND3 CBFB TMEM39B XCR1 SLC22A11 BTN2A2 EIF3F POU2F1
STMN1 MLXIP MARK4 CHST15 GPR45 KIAA1217 GPATCH4 CHAF1B MYBPC3 ZMIZ1 DAPK2 PRDM9 TSSK2 HLA-DPA1 SETD4 KAT6A LIPF OFD1 SAA3P ZNF345 TENT2 LILRA2 IGLC1 FBXO11 SCN10A
LILRA6 PRKD2 CKM EDC4 KCNIP2 BCL2 CNOT2 MPP1 MYB KNL1 LAMB4 SEC14L3 WNT8B NDE1 NUBP2 DNMT3A CD209 CRYGA LAPTM5 BPTF YY2 SRSF2 LEF1 USP10 MAPK8IP3
SATB1 HPS4 HCFC1 PHLPP1 MOBP HMGB1 CXCR6 KCNA10 CLIC5 ANKRD11 IGLL1 DIAPH1 SERPINC1 ICAM2 IGSF6 ZNF609 ITIH4 FOLR2 CD19 MXD3 TBC1D22B PSME3IP1 DTL CHCHD7 ZKSCAN3
NGB NGLY1 TNS1 PLA2G1B ST8SIA4 ELF1 MAPK4 GYS2 PCDH12 S100G NUCKS1 MED25 PCDHGA11 SLC35E3 OSGEP BPNT1 CRYGC ALX4 ZNF606 H3C8 PSORS1C2 HMHB1 RPS15A ARHGAP25 BIRC7
USP7 NUBP1 RASAL1 GPN1 AQP5 MPO ZKSCAN4 TSPAN14 SIGLEC8 CYP3A43 VSX1 PRKACG FOXP1 KCNA5 SERHL HCG26 STK38 BACH2 H3C1 PTPRK ACD APBB1IP PARP16 MAPK8 PRMT7
RPS29 ZNF764 NARF RPS20 PIAS1 SHPK NR2E3 CIAPIN1 TNFAIP3 CCL13 DYRK3 OPRL1 EPB42 CHRNG ANKRD17 CARD8 DHX38 EDEM1 SMC3 BRD2 AVPR1B SLC24A2 CENPU GABPB2 DKFZP586I1420
AUTS2 MTHFSD RBM26 CCNF EFCC1 FLT3 SMARCA5 FHIT MMP11 ATXN2L CLPX LOC81691 RAD54L CALM3 SETD5 GABRQ KCNK12 HECA LMX1B PCDHA10 REST ADAMDEC1 DYRK1A NRIP1 HINFP
CENPT THUMPD1 SLC22A13 SLC17A7 DEPDC5 KCNK7 BLNK PECAM1 TRAPPC8 GPD1 CYBB NMUR1 DGKD H4C1 IGLV2-14 DSPP MAZ PON1 MBNL3 GGTLC2 UQCRB THAP11 DSC3 GMFG DCP2
SLC30A3 SUN2 NOP53 WT1-AS SELL RANBP3 EGFL7 ZNF324 ABHD3 ZNF528 BRAP XPNPEP2 NEUROG3 LRIT1 CSF3R PDE6A AGO3 IL17A MARF1 EPM2A ARHGEF15 GABRA6 TRPM6 CYP46A1 KCNV2
ULK4 RAD9A GBX2 LOC202181 DBN1 SCUBE3 TARDBP CELF1 ADIPOQ ATP4B HNRNPD CSH2 NUMA1 CYFIP2 DUT INPP5D RUNX1 IL21 ZNF671 GIPR KLHL24 TBC1D10B FLT4 ESD SUZ12
ZNF444 MORC1 KCNJ10 ALPI ZNF43 ALDH5A1 MCM2 SEPTIN6 TARBP1 ARL17A TSC22D4 NDOR1 PTP4A3 LMBR1L EDN3 PIGQ H1-10 GPR3 FCMR ZNF695 ENG CBX4 HLA-DMB AKAP12 CPLX3
SLC2A2 KIF22 SYK LRP5L RNF2 NPR1 MYCBP2 NUSAP1 HEYL ELF2 H4C5 TBCD CSHL1 RS1 LCT CEP350 TCF3 INS GABRD OR6A2 TNFRSF4 ZNF263 PLCG2 ADAM30 HNRNPL
ZNF34 MED13 WNT2B TRIM24 DOK3 ZNF407 RBM4 POLQ CD52 METTL9 SYNPO2L PLAG1 DCLK2 APOBEC3F OR2W1 CCDC81 DCK MKRN3 DNAH3 LYL1 AGTR2 DPEP2 RPL13A TAF1C CDK6
KAT8 CEBPE SORBS3 ERO1B

Low expression (195):
AGL, CRK, DNASE2, TARS2, PEX2, COPA, EIF3I, EGR1, IDH3A, NME6, SLC17A5, BAG3, UCK2, RALB, CD151, TAGLN2, TPD52, RAB29, MTX2, EHD4, SPATS2L, SDC4, ATP6V0A1, METTL8, CHKA,
SREK1IP1, GLTP, ABHD11, C1GALT1C1, RRS1, ARF4, DBR1, PAWR, STAT3, IL13RA1, IMPACT, DSTYK, ARPC1A, TRIM8, POGK, RPS6KA3, SLC35B1, STK16, DCAF10, RINT1, PTS, NUBPL, IAPP, UBE2D4, CTSK,
NABP2, ZKSCAN1, UEVLD, MINPP1, PYCR1, ITGAV, FPGT, UGGT2, TMEM50B, LEPR, PAFAH1B1, SLC30A9, DOCK1, GOLGA4, WASF3, TMEM163, GGT1, PIP4K2C, MRPS33, TUFT1, ABHD14A, KLHL27, TOM1L1, GATAD1, MRPS7,
RIOX2, GATC, COX7A2, HSPA5, ACVR2A, CHMP5, HACD2, MRPL44, VOPP1, P4HA1, MECR, MOCS2, XPC, CLN8, MLF2, VPS53, ECD, PTMS, PDLIM5, KRIT1, NOC3L, DNAJC6, AMOTL2, LARS1, YIF1A,
PDIA5, GEMIN8, PLS1, NECTIN2, DHCR24, DYNLT1, DIAPH2, TXN, PDIA3, ASH1L, PIK3R2, ADAM9, EXD2, NR4A2, SLC35A3, ZNF430, PICALM, MICAL2, ENC1, FKBP14, MIA3, ACADSB, TNC, EML2, SLC35H1,
POFUT1, TPCN1, CDH6, MGLL, EXT1, SLC36A1, RAD50, VEZT, ZMAT3, HEMK2, PDAP1, PLOD2, ZBTB38, MLPH, NRIP3, CAST, FLCN, CLIC1, METTL4, HSPE1, GALNT11, DDAH1, AACS, PRRG1, SMU1,
NPTN, RORA, IER3IP1, CEBPD, AP1S1, GSR, CLCA2, PAFAH1B2, GCLC, LZTS3, SPR, FAS, SYPL1, BPNT2, HOXB7, SLC1A1, SLC19A2, CACNA2D2, HSPA1B, DAG1, GNL3L, ZNF35, TMEM132A, NFS1, ETV6,
BAX, KRT18, DSTN, PCDH7, BUD23, UAP1, COMMD8, ZNF394, LARP6, FBXO28, TNFRSF25, RUNX3, LRRFIP2, F12, CTSV, ATP6V1A, SPCS1, CRISPLD2, PIP5K1A, EIF5A
